Organism: Canis lupus familiaris
Source: Gene Ontology annotations
Aspect: cellular component
Further genes annotated only to more specific terms: 562
Evidence codes: EXP inferred from experiment; IBA biological aspect of ancestor; IEA electronic annotation; ISS sequence or structural similarity

Genes annotated directly (10):
- ALPL (alkaline phosphatase, biomineralization associated): is active in, IEA | located in, IEA
- CANX (calnexin): located in, EXP PMID:22045338; IEA
- CLU (clusterin): located in, IEA; ISS
- PLN (phospholamban): located in, ISS; IEA
- RAB7A (RAB7A, member RAS oncogene family): located in, ISS; IEA
- SELENON (selenoprotein N): is active in, IEA
- SLC25A1 (solute carrier family 25 member 1): is active in, IEA | located in, IEA
- TMCO1 (transmembrane and coiled-coil domains 1): located in, ISS; IEA
- TOMM70: is active in, IEA | located in, IEA
- ZDHHC8 (zinc finger DHHC-type palmitoyltransferase 8): located in, IEA; ISS

Genes annotated directly: is active in, IBA (4):
- COX2 (cytochrome c oxidase subunit II)
- COX7A1 (cytochrome c oxidase subunit 7A1)
- COX7A2L (cytochrome c oxidase subunit 7A2 like)
- LOC119863903

Genes annotated directly: located in, IEA (148):
SLC22A3, COX4I2, ATG9A, GPER1, BCL2L2, LOC119878191, RHBDD1, VRK2, SLC25A33, TIMM21, SMPD5, ETFDH, ACAD11, SFXN2, FECH, SFXN1, ABCB8, PLEKHN1, MAVS, RARS2, TRAF3IP3, KMO, BNIP3, ATCAY, IKBKE,
PPOX, PEMT, A0A8I3PWE7, TOMM40, SLC25A37, RAB11FIP5, A0A8I3MMT1, A0A8I3P9E7, A0A8I3PXB4, DARS2, PNPLA8, AGK, FKBP8, VPS13A, FLVCR2, SLC25A20, TSPO, UBIAD1, ACADM, NDUFAB1, LOC102152929, NGRN, AFG1L, NDUFA13, COQ8A,
COQ10A, A0A8I3N4Z7, TMBIM6, SORD, GSDMD, A0A8I3PF46, LOC102156885, ATP5MC1, SFXN5, ATP8, APOOL, A0A8I3P1Q5, NDUFA6, ATPSCKMT, HIGD1C, SLC9B2, UCP2, CCDC90B, EXD2, BCL2, COQ10B, COX16, SFXN4, A0A8I3MUS1, HIGD2A,
LOC611528, LOC610725, OXA1L, LOC102156136, ABCB10, A0A8I3PDY2, HSD3B2, SLC25A2, C19orf12, SLMAP, LOC119870656, LOC478720, BNIP3L, A0A8I3N3U1, LOC100685007, LOC102154486, LOC102153289, A0A8I3MRG3, A0A8I3P5G0, NDUFA9, GNPAT, MCUR1, PRKCA, BECN1, ATP5MK,
VAT1, A0A8I3RX57, SLC25A19, SLC25A27, STX17, A0A8I3PVH6, MICU1, A0A8I3MKK5, TMEM126B, NRP1, ATP5MG, GHITM, TMX1, LRRK2, GPAT2, CARD19, LOC119866701, LOC102154372, SFXN3, ATP5MC3, BNIP1, COX10, HIGD1B, A0A8I3NF47, ABHD6,
GPAM, STARD13, A0A8I3NRQ5, GRAMD4, UQCRFS1, CYB5R3, ATP5MC2, A0A8I3MQ85, YME1L1, SERAC1, A0A8I3P3A2, OMA1, ABCB7, A0A8I3MH97, LOC100855425, A0A8I3NJ75, A0A8I3MVR8, RNF5, CCDC56, ABCD1, A0A8I3MHY8, SLC30A9, TMX2

Genes annotated directly: is active in, IBA | located in, IEA (13):
- A0A8I3PHD0
- A0A8I3Q5E4
- A0A8I3S1H7
- AIFM2 (AIF family member 2)
- ASPNAT (aspartate N-acetyltransferase)
- IFI27L2 (interferon alpha inducible protein 27 like 2)
- IFI6 (interferon alpha inducible protein 6)
- OPA1
- RNF144B (ring finger protein 144B)
- SDHB (succinate dehydrogenase complex iron sulfur subunit B)
- SLC25A28 (solute carrier family 25 member 28)
- TAFAZZIN (tafazzin, phospholipid-lysophospholipid transacylase)
- TMEM14A (transmembrane protein 14A)

GO term: mitochondrial membrane
Either of the lipid bilayers that surround the mitochondrion and form the mitochondrial envelope.
Identifier: GO:0031966
Parent terms: is a organelle membrane; part of mitochondrial envelope
Child terms with annotated genes: mitochondrial outer membrane (168); mitochondrial inner membrane (487)
